# 14767473-Table2

Organism: Homo sapiens
Source: Harmonizome dataset GeneSigDB Published Gene Signatures
Set type: PubMedID
Association: gene-PubMedID associations by PubMedID of publication reporting gene signature
Measurement: association by data aggregation

Genes (70):
SLC27A3, PI4KA, PPP3CA, ITGB4, HADHA, MICU1, TMEM214, CCNI, GOT1, THBS2, HABP2, ZSCAN18, PMEPA1, RBM15B, MGA, TPM3, MEIS2, WDR1, TRPC4AP, AARS1, AP3D1, MMP7, PFKM, POLR3C, GANAB,
ENAH, GSTM1, ITGB1, LY6E, FARSA, DCTN5, GSS, BSG, SLC8B1, EMC10, ANXA13, GPHRB, RPA2, PTBP3, MORF4L1, TFAP2C, NPC2, DLG5, NONO, UBE2H, CSF1, RPS8, KIAA2013, HPCAL1, PYGB,
ZNF784, PRDX6, UBA3, MYG1, IRF7, USP22, PRSS8, GCN1, AIM2, CHCHD1, ASAH1, BABAM2, SMAD3, MTF1, CCR7, EEF1G, C3, EIF2B5, NPM1, EMILIN3

Study: PMID:14767473
Link: http://genesigdb.org/genesigdb/signaturedetail.jsp?signatureId=14767473-Table2
